# MED30

Organism: Homo sapiens
Source: miEAA, miRTarBase mature

microRNAs (16):
hsa-miR-1226-5p, hsa-miR-27a-3p, hsa-miR-27b-3p, hsa-miR-3126-5p, hsa-miR-3148, hsa-miR-4510, hsa-miR-4668-5p, hsa-miR-513a-5p, hsa-miR-5584-5p, hsa-miR-6127, hsa-miR-6129, hsa-miR-6130, hsa-miR-6133, hsa-miR-6734-5p, hsa-miR-6834-5p, hsa-miR-6875-5p
